# Prdm1 (PR domain containing 1, with ZNF domain)

Organism: Mus musculus
Source: TFLink, small-scale evidence

Targets (11):
- Bcl6 (B cell leukemia/lymphoma 6): chromatin immunoprecipitation assay, inferred by curator [GTRD, TRRUST]; PMID 27924024, 29087512, 26214740
- Bmp5 (bone morphogenetic protein 5): inferred by curator [TRRUST]; PMID 23054396, 29087512
- Cxcr5 (C-X-C motif chemokine receptor 5): chromatin immunoprecipitation assay, inferred by curator [GTRD, TRRUST]; PMID 29087512, 22406686, 27924024
- Id3 (inhibitor of DNA binding 3): inferred by curator [TRRUST]; PMID 22057288, 29087512
- Ifnb1 (interferon beta 1, fibroblast): inferred by curator [TRRUST]; PMID 15494505, 29087512
- Map3k5 (mitogen-activated protein kinase kinase kinase 5): chromatin immunoprecipitation assay, inferred by curator [GTRD, TRRUST]; PMID 22723553, 29087512, 27924024
- Nlrp12 (NLR family, pyrin domain containing 12): inferred by curator [TRRUST]; PMID 19234190, 29087512
- Pax5 (paired box 5): chromatin immunoprecipitation assay, inferred by curator [GTRD, TRRUST]; PMID 12052884, 29087512, 27924024
- Pdcd1 (programmed cell death 1): chromatin immunoprecipitation assay, inferred by curator [GTRD, TRRUST]; PMID 24590765, 29087512, 27924024
- Tnfrsf17 (tumor necrosis factor receptor superfamily, member 17): inferred by curator [TRRUST]; PMID 29087512, 20339926
- Xbp1 (X-box binding protein 1): chromatin immunoprecipitation assay, inferred by curator [GTRD, TRRUST]; PMID 27924024, 29087512, 16767092
